Organism: Gallus gallus
Source: Gene Ontology annotations
Aspect: biological process
Evidence codes: IEA electronic annotation; ISS sequence or structural similarity

Genes annotated directly (3):
- MYH9 (myosin, heavy chain 9, non-muscle): involved in, IEA; ISS PMID:1912569
- CDH5 (cadherin 5): involved in, IEA
- EMP2 (epithelial membrane protein 2): involved in, IEA

Further genes annotated to more specific terms (12):
- CLEC14A (C-type lectin domain containing 14A)
- EHD4 (EH domain containing 4)
- MICALL1 (MICAL like 1)
- PACSIN2 (protein kinase C and casein kinase substrate in neurons 2)
- MMRN2 (multimerin 2)
- GREM1 (gremlin 1, DAN family BMP antagonist)
- EGR3 (early growth response 3)
- ROBO1 (roundabout guidance receptor 1)
- SLIT2 (slit guidance ligand 2)
- NR4A1 (nuclear receptor subfamily 4 group A member 1)
- GPLD1 (glycosylphosphatidylinositol specific phospholipase D1)
- SRF (serum response factor)

GO term: blood vessel endothelial cell migration
The orderly movement of an endothelial cell into the extracellular matrix in order to form new blood vessels during angiogenesis.
Identifier: GO:0043534
Parent terms: is a endothelial cell migration
Child terms with annotated genes: cell migration involved in sprouting angiogenesis (13)
